Organism: Homo sapiens
Source: Harmonizome
Sets of genes/proteins extracted from pathway figures in research publications using optical character recognition, updated for 2024

## PMC10036500__AF1
MACF1 overexpression in BMSCs alleviates senile osteoporosis in mice through TCF4/miR-335–5p signaling pathway (Pathway Figure Optical Character Recognition, )
Genes: APC, CTNNB1, MACF1, TCF4

## PMC10949727__F3
FOXO3a regulating EMT and drug resistance in breast cancer (Pathway Figure Optical Character Recognition, )
Genes: BRD4, CDH1, CDK6, MDM2, SIRT6, SKP2

## PMC10380946__F7
ARA on apoptotic death pathways (Pathway Figure Optical Character Recognition, )
Genes: APAF1, EIF2A, FADD, FAS, ILK

## PMC314152__F7
LMP1-induced canonical and noncanonical NFKB activation (Pathway Figure Optical Character Recognition, )
Genes: CXCR4, IRAK1, REL, RELB, TRAF2

## PMC2383880__F1
Manual layout of Type II interferon signalling (IFNG) taken from the integrated pathway diagram (Figure 2) (Pathway Figure Optical Character Recognition, )
Genes: GAS1, IFNG, IL18, PRKCD

## PMC1087229__F8
Signaling pathway of NGF-induced neurite outgrowth in PC12 cells (Pathway Figure Optical Character Recognition, )
Genes: CDC42, NGF, RAC1, SOS1, VAV2, VAV3

## PMC209410__F2
A working model of mammalian bone development (Pathway Figure Optical Character Recognition, )
Genes: EXT1, EXT2, IHH, SMO

## PMC11313179__F7
Illustration of the most significant regulated target genes related to PPAR signaling pathway (Pathway Figure Optical Character Recognition, )
Genes: LPL, PLIN5, PPARA

## PMC1440398__F2
CDC maturation upon virus infection (Pathway Figure Optical Character Recognition, )
Genes: FADD, IRF3, MAVS

## PMC10933445__F6
Model depicting the reciprocal interplay between miR-579-3p and MITF in BRAF-mutant melanoma cells through the modulation of MAPK signaling pathway (Pathway Figure Optical Character Recognition, )
Genes: BRAF, MITF, ZFR

## PMC10411465__F2
Gut microbiota-derived metabolites in AAD (Pathway Figure Optical Character Recognition, )
Genes: CUTA, CUTC, FMO3

## PMC10468808__F2
Activation of NFKB and MAPK signaling pathways regulates the expression of catabolic factors (Pathway Figure Optical Character Recognition, )
Genes: TNF, TRAF2, TRAF6

## PMC10124776__F1
Pig heart and lung xenotransplantation: Present status (Pathway Figure Optical Character Recognition, )
Genes: APC, CD47, GAL, HLA-E, SIRPA

## PMC10992410__F2
Metabolic engineering strategies for de novo biosynthesis of sterols and steroids in yeast (Pathway Figure Optical Character Recognition, )
Genes: ENG, ERG, GALP, MIIP

## PMC11011407__F3
Clinical Relevance of the EPH/Ephrin Signaling Pathway in Pediatric Solid and Hematologic Malignancies (Pathway Figure Optical Character Recognition, )
Genes: CDK4, EPHB1, EPHB2, EPHB4, MYCN

## PMC100005__F11
Formation of TrkA-src-aPKC complexes (Pathway Figure Optical Character Recognition, )
Genes: FRS2, SRC, TRAF6

## PMC10525532__F4
Thioredoxin/Glutaredoxin Systems and Gut Microbiota in NAFLD: Interplay, Mechanism, and Therapeutical Potential (Pathway Figure Optical Character Recognition, )
Genes: IL1B, NLRP3, TXNIP

## PMC2075101__F1
5-HT2A receptor agonists cause activation of GAq/11 proteins which in turn activate the second messenger enzyme PLC (Pathway Figure Optical Character Recognition, )
Genes: FOS, JAK2, JUN, RGS7, STAT3

## PMC2552992__F9
Egr-1 Regulates Autophagy in Cigarette Smoke-Induced Chronic Obstructive Pulmonary Disease (Pathway Figure Optical Character Recognition, )
Genes: ATG3, ATG7, E2F4, EGR1, HDAC2

## PMC2375600__F2
From feeding one to feeding many: hormone-induced changes in bodyweight homeostasis during pregnancy (Pathway Figure Optical Character Recognition, )
Genes: FOXO1, INS, LEP, STAT3

## PMC11354818__F12
Integrative Analyses Reveal the Physiological and Molecular Role of Prohexadione Calcium in Regulating Salt Tolerance in Rice (Pathway Figure Optical Character Recognition, )
Genes: ABI1, ABI2, BIN2, EBF1, EBF2, TF

## PMC2783576__F2
Mitotic removal of cohesin in humans: In humans, cohesins (pink) are removed from chromosome arms in prophase in a Plk1-dependent pathway (Pathway Figure Optical Character Recognition, )
Genes: APC, BUB1, BUB3, PLK1, SMC3

## PMC2582800__F1
General scheme of insulin signaling (Pathway Figure Optical Character Recognition, )
Genes: CBL, GRB2

## PMC11060011__F8
Molecular action schematic (Pathway Figure Optical Character Recognition, )
Genes: CTNNB1, DKK3, METTL3, MFF, TCF4

## PMC2966484__F3
Activation of the NFKB signaling pathway (Pathway Figure Optical Character Recognition, )
Genes: CUL1, RBX1, SKP1

## PMC10545783__F1
Bacterial PSAs transduce signals through innate receptors to modulate immune responses (Pathway Figure Optical Character Recognition, )
Genes: CD4, IRF3, MYD88, TLR1, TLR2, TLR4

## PMC2938637__F2
Current model of early symbiotic signaling pathways (Pathway Figure Optical Character Recognition, )
Genes: NIN, NUP133, NUP85

## PMC151358__F5
JNK-dependent apoptosis signaling pathway (Pathway Figure Optical Character Recognition, )
Genes: BAX, BMF, DLC1, ENDOG, HTRA2, STS

## PMC2575612__F3
Inter-individual mRNA expression variances in the transforming growth factor-beta (TGFB) signaling pathway in rheumatoid arthritis (RA) compared with normal control (NC) (Pathway Figure Optical Character Recognition, )
Genes: SKP1, SMAD4

## PMC2932783__F1
Targeting of signaling pathways by arsenic trioxide in chronic lymphocytic leukemia cells (Pathway Figure Optical Character Recognition, )
Genes: MTOR, PTEN, XIAP


Collection: PFOCR Pathway Figure Associations 2024
